Gene list: peptide transport (GO:0015833)
Species: Caenorhabditis elegans
Database: WormEnrichr library GO Biological Process AutoRIF Predicted zscore
Set type: genes predicted for the term from their co-expression with genes already linked to it

Genes (200):
cah-6, nrx-1, rga-6, nca-2, C46H11.10, lin-59, ZC581.9, tpa-1, dop-5, gpb-1, rgs-6, acy-2, glc-3, unc-18, pde-1, rbf-1, let-526, unc-108, unc-79, unc-9, Y54G2A.26, plx-2, W05H12.1, nhr-20, unc-14,
pll-1, unc-80, clh-2, hlh-30, pef-1, tol-1, ldb-1, gpcp-1, ncx-4, nhr-88, ccb-1, C11E4.6, mpz-1, egl-30, max-1, F57A8.1, nrsn-1, zfp-1, R04E5.8, F33G12.6, plc-1, unc-86, tbc-8, Y43F8C.3, nhr-4,
unc-16, Y64G10A.7, tag-180, vab-3, K09F5.6, daf-4, frm-3, dgk-3, grk-1, H01G02.3, ckr-2, cdka-1, marc-5, olrn-1, jnk-1, ptp-3, nlr-1, ceh-6, gar-2, rig-3, F54E4.3, acy-1, K02A6.3, W03G11.4, dgk-1,
unc-13, trp-2, T28B11.1, rpi-2, cest-19, pghm-1, dop-2, frm-8, unc-26, gpa-7, bam-2, jip-1, C29H12.6, R05G6.10, unc-36, pkc-1, tyra-3, F10E7.9, lgc-39, Y97E10AR.1, nhr-6, dyn-1, ckk-1, cab-1, unc-1,
unc-2, ZC443.3, che-12, unc-10, unc-53, ilcr-1, snt-4, klc-2, egl-2, ndrr-2, unc-73, twk-2, gpr-158, toca-1, mgl-3, amt-3, M03C11.1, arcp-1, abts-3, T12A7.2, zfh-2, K05F1.6, cha-1, sma-9, F32B5.7,
unc-7, miz-1, ptp-1, mig-39, dgk-5, exc-7, rgs-1, T28D6.4, daf-19, daf-5, pitp-1, nhr-1, pde-3, sipa-1, ptl-1, H10E21.5, T04C9.1, qui-1, DH11.5, C03H5.6, slo-1, zag-1, nep-11, dip-2, rimb-1,
F21C10.3, seb-3, Y73F8A.5, W06H8.6, toe-4, unc-41, ubc-17, pac-1, fmil-1, C05E11.3, camt-1, sup-37, mapk-15, ctbp-1, rab-3, gid-2, syd-1, ZK287.1, nhr-46, hda-4, unc-103, T28D6.5, M02E1.1, ser-3, cpna-5,
F28C1.3, F53C3.5, dmsr-8, aex-3, nhl-3, C35E7.4, F21D12.3, sul-2, gbb-1, sol-1, inx-1, F28E10.1, Y106G6G.2, trk-1, T14B1.1, bug-1, nep-26, hif-1, F26F12.3, ida-1, R06C1.6, clip-1, B0198.3, mfsd-6, sad-1
